Organism: Homo sapiens
Source: Harmonizome dataset GAD Gene-Disease Associations
Set type: disease
Association: gene-disease associations curated from genetic association studies
Measurement: genetic association by data aggregation from genome-wide association and other genetic association studies

Genes (15):
- EGR2 (early growth response 2)
- GARS1 (glycyl-tRNA synthetase 1)
- GDAP1 (ganglioside induced differentiation associated protein 1)
- GJB1 (gap junction protein beta 1)
- HSPB1 (heat shock protein family B (small) member 1)
- KIF1B (kinesin family member 1B)
- LMAN1 (lectin, mannose binding 1)
- LMNA (lamin A/C)
- MFN2 (mitofusin 2)
- MPZ (myelin protein zero)
- MTMR2 (myotubularin related protein 2)
- NDRG1 (N-myc downstream regulated 1)
- PMP22 (peripheral myelin protein 22)
- PRPH (peripherin)
- PRX (periaxin)

Gene list: charcot-marie-tooth disease
